Organism: Homo sapiens
Source: miEAA, miRPathDB Reactome mature

microRNAs (6):
hsa-miR-584-5p, hsa-miR-493-3p, hsa-miR-6816-3p, hsa-miR-212-3p, hsa-miR-1287-5p, hsa-miR-8080

microRNA set: G protein gated Potassium channels
